Organism: Candida albicans SC5314
Source: Gene Ontology annotations
Aspect: biological process
Evidence codes: IBA biological aspect of ancestor; IEA electronic annotation

Genes annotated directly (4):
- CAALFM_C702010CA (uncharacterized protein): acts upstream of or within, IEA | involved in, IBA
- MSC7 (meiotic recombination directing protein): involved in, IBA
- ALD5: involved in, IBA
- CAALFM_C100410CA (hexadecenal dehydrogenase): involved in, IBA

Further genes annotated to more specific terms (16):
BUD16 CAALFM_C601750CA CAALFM_C700150WA CAALFM_CR09100CA FDH3 FOX2 GLX3 GRP2 ICL1 MLS1 PDX3 RKI1 SNO1 SNZ1 TAL1 TPI1

GO term: aldehyde metabolic process
The chemical reactions and pathways involving aldehydes, any organic compound with the formula R-CH=O, as carried out by individual cells.
Identifier: GO:0006081
Synonyms: aldehyde metabolism; alkanal metabolic process; alkanal metabolism
Parent terms: is a metabolic process
Child terms with annotated genes: methylglyoxal metabolic process (2); glyceraldehyde-3-phosphate metabolic process (4); pyridoxal metabolic process (1); pyridoxal 5'-phosphate metabolic process (5); aldehyde biosynthetic process (7); aldehyde catabolic process (2); formaldehyde metabolic process (1); glyoxylate metabolic process (3)
